Organism: Mus musculus
Source: Enrichr library MGI Mammalian Phenotype Level 4 2024
Set type: genes associated with a phenotype
Resource: http://www.informatics.jax.org/

Genes (116):
- Actb (actin, beta)
- Actg1 (actin, gamma, cytoplasmic 1)
- Alms1 (ALMS1, centrosome and basal body associated)
- Aqp4 (aquaporin 4)
- Atf2 (activating transcription factor 2)
- Atoh1 (atonal bHLH transcription factor 1)
- Atp2b2 (ATPase, Ca++ transporting, plasma membrane 2)
- Atp6v0a4 (ATPase, H+ transporting, lysosomal V0 subunit A4)
- Baiap2l2 (BAI1-associated protein 2-like 2)
- Bmp4 (bone morphogenetic protein 4)
- Bsn (bassoon)
- Cdc14a (CDC14 cell division cycle 14A)
- Cdh23 (cadherin related 23 (otocadherin))
- Cdkn1b (cyclin dependent kinase inhibitor 1B)
- Celsr1 (cadherin, EGF LAG seven-pass G-type receptor 1)
- Chd7 (chromodomain helicase DNA binding protein 7)
- Clec16a (C-type lectin domain family 16, member A)
- Clrn1 (clarin 1)
- CMAHP
- Col11a2 (collagen, type XI, alpha 2)
- Col1a1 (collagen, type I, alpha 1)
- Col2a1 (collagen, type II, alpha 1)
- Col4a4 (collagen, type IV, alpha 4)
- Col9a1 (collagen, type IX, alpha 1)
- Cs (citrate synthase)
- Dnajc5 (DnaJ heat shock protein family (Hsp40) member C5)
- Ednra (endothelin receptor type A)
- Elmod3 (ELMO/CED-12 domain containing 3)
- Emx2 (empty spiracles homeobox 2)
- Enpp1 (ectonucleotide pyrophosphatase/phosphodiesterase 1)
- Eps8l2 (EPS8-like 2)
- Ercc1 (excision repair cross-complementing rodent repair deficiency, complementation group 1)
- Ercc6 (excision repair cross-complementing rodent repair deficiency, complementation group 6)
- Ercc8 (excision repaiross-complementing rodent repair deficiency, complementation group 8)
- Espnl (espin-like)
- Esrrg (estrogen-related receptor gamma)
- Eya2 (EYA transcriptional coactivator and phosphatase 2)
- Fam107b (family with sequence similarity 107, member B)
- Fam20c (FAM20C, golgi associated secretory pathway kinase)
- Fbxo11 (F-box protein 11)
- Fgfr3 (fibroblast growth factor receptor 3)
- Fos (Fos proto-oncogene, AP-1 transcription factor subunit)
- Foxi1 (forkhead box I1)
- Fscn2 (fascin actin-bundling protein 2)
- Fzd4 (frizzled class receptor 4)
- Gas2 (growth arrest specific 2)
- Gjb6 (gap junction protein, beta 6)
- Grid1 (glutamate receptor, ionotropic, delta 1)
- Grxcr1 (glutaredoxin, cysteine rich 1)
- Grxcr2 (glutaredoxin, cysteine rich 2)
- Hpn (hepsin)
- Ift56 (intraflagellar transport 56)
- Isl1 (ISL1 transcription factor, LIM/homeodomain)
- Kcnj10 (potassium inwardly-rectifying channel, subfamily J, member 10)
- Kl (klotho)
- Ldah (lipid droplet associated hydrolase)
- Lmna (lamin A)
- Lmx1a (LIM homeobox transcription factor 1 alpha)
- Lrp2 (low density lipoprotein receptor-related protein 2)
- Mecom (MDS1 and EVI1 complex locus)
- Hgf (hepatocyte growth factor)
- Mif (macrophage migration inhibitory factor (glycosylation-inhibiting factor))
- Mir96 (microRNA 96)
- Myh9 (myosin, heavy polypeptide 9, non-muscle)
- Myo3a (myosin IIIA)
- Myo6 (myosin VI)
- Myo7a (myosin VIIA)
- Nek5 (NIMA (never in mitosis gene a)-related expressed kinase 5)
- Nisch (nischarin)
- Nog (noggin)
- Notch3 (notch 3)
- Nptn (neuroplastin)
- Nr2f1 (nuclear receptor subfamily 2, group F, member 1)
- Ocm (oncomodulin)
- Osbpl2 (oxysterol binding protein-like 2)
- Otoa (otoancorin)
- Otog (otogelin)
- Phex (phosphate regulating endopeptidase homolog, X-linked)
- Pls1 (plastin 1 (I-isoform))
- Pou3f4 (POU domain, class 3, transcription factor 4)
- Ppip5k2 (diphosphoinositol pentakisphosphate kinase 2)
- Prkra (protein kinase, interferon inducible double stranded RNA dependent activator)
- Pmp22 (peripheral myelin protein 22)
- Rere (arginine glutamic acid dipeptide (RE) repeats)
- Ripor2 (RHO family interacting cell polarization regulator 2)
- S1pr2 (sphingosine-1-phosphate receptor 2)
- Sall4 (spalt like transcription factor 4)
- Scn8a (sodium channel, voltage-gated, type VIII, alpha)
- Slc12a2 (solute carrier family 12, member 2)
- Slc12a7 (solute carrier family 12, member 7)
- Slc17a5 (solute carrier family 17 (anion/sugar transporter), member 5)
- Slc19a2 (solute carrier family 19 (thiamine transporter), member 2)
- Slc26a4 (solute carrier family 26, member 4)
- Slc26a5 (solute carrier family 26, member 5)
- Slc4a10 (solute carrier family 4, sodium bicarbonate cotransporter-like, member 10)
- Slc4a11 (solute carrier family 4, sodium bicarbonate transporter-like, member 11)
- Slc7a8 (solute carrier family 7 (cationic amino acid transporter, y+ system), member 8)
- Snap25 (synaptosomal-associated protein 25)
- Sptbn4 (spectrin beta, non-erythrocytic 4)
- Strc (stereocilin)
- Synj2 (synaptojanin 2)
- Tecta (tectorin alpha)
- Tectb (tectorin beta)
- Tgif1 (TGFB-induced factor homeobox 1)
- Thrb (thyroid hormone receptor beta)
- Tmc1 (transmembrane channel-like gene family 1)
- Tmem145 (transmembrane protein 145)
- Tmtc4 (transmembrane and tetratricopeptide repeat containing 4)
- Trpv4 (transient receptor potential cation channel, subfamily V, member 4)
- Tub (TUB bipartite transcription factor)
- Ube3b (ubiquitin protein ligase E3B)
- Wars2 (tryptophanyl tRNA synthetase 2 (mitochondrial))
- Wdr45 (WD repeat domain 45)
- Wfs1 (wolframin ER transmembrane glycoprotein)
- Whrn (whirlin)
- Zfyve26 (zinc finger, FYVE domain containing 26)

Gene list: Impaired Hearing MP:0006325
